microRNA set: SEZ6L
Species: Homo sapiens
Database: miEAA, NPInter mature

microRNAs (27):
hsa-miR-1-3p hsa-miR-1179 hsa-miR-1298-5p hsa-miR-134-5p hsa-miR-135b-3p hsa-miR-140-3p hsa-miR-145-3p hsa-miR-1827 hsa-miR-206 hsa-miR-25-3p hsa-miR-302b-3p hsa-miR-302d-3p hsa-miR-3064-5p hsa-miR-3126-3p hsa-miR-3127-5p hsa-miR-3157-5p hsa-miR-338-3p hsa-miR-377-3p hsa-miR-378a-3p hsa-miR-378c hsa-miR-502-3p hsa-miR-608 hsa-miR-6504-5p hsa-miR-658 hsa-miR-875-3p
hsa-miR-885-3p hsa-miR-940
